Structure: embryonic tracheole
Species: Drosophila melanogaster
Database: Alliance of Genome Resources curated wild-type expression
Description: Tracheole of the embryo.
Identifier: FBbt:00005571
Parent terms: is a tracheole; part of presumptive embryonic/larval tracheal system

Genes expressed here (7):
- CG2310 (uncharacterized protein): (embryonic stage 13, RNA in situ); (embryonic stage 16, RNA in situ); 2 more
- CG4017 (uncharacterized protein): (embryonic stage 16, RNA in situ); (embryonic stage 13, RNA in situ); 2 more
- Cpr51A (Cuticular protein 51A): (embryonic stage 16, RNA in situ); (embryonic stage 13, RNA in situ); 2 more
- cysu (Curly Su): (embryonic stage 13, RNA in situ); (embryonic stage 16, RNA in situ); 2 more
- mas (masquerade): (embryonic stage 13, RNA in situ); (embryonic stage 14, RNA in situ); 2 more
- Mipp1 (Multiple inositol polyphosphate phosphatase 1): (embryonic stage 14, RNA in situ); (embryonic stage 13, RNA in situ); 2 more
- Osi20 (Osiris 20): (embryonic stage 16, RNA in situ); (embryonic stage 13, RNA in situ); 2 more
